Organism: Homo sapiens
Source: ChEA3 tissue library, ovary
Content: genes co-expressed with the factor in samples of this tissue

Co-expressed genes (300):
SUMO1, GNG5, ATP6V1G1, RAB5A, TCEAL9, ATP5PO, DNAJA1, DPY30, NBDY, DAD1, TMA7, IER3IP1, SARNP, HSPE1, COX7A2, COX6A1, MRPL33, SRSF3, ARF4, RBX1, ATP5PF, DNAJC8, RAB4A, DGUOK, MDH1,
RAB11A, SCOC, RAB18, SF3B6, MRPL47, ATP5ME, SMU1, SKP1, NOP10, CACYBP, COMMD6, NDUFV2, HIGD1A, LAMTOR3, UBE2B, SAP18, CLDND1, NGDN, PDHB, ATP5MJ, TOMM5, OST4, SRP9, CRIPT, NAA20,
PRKRA, PTS, COPS2, POLR2K, RAMAC, COMMD3, RNF5, SNRPC, H3-3A, ORMDL1, PNRC2, RBM4, CNBP, C14orf119, TIMCC, C1GALT1C1, TIMM23, FKBP3, UBE2N, PPP2R5C, LSM6, ACP1, TMEM60, BEX3, DYNLL1,
SDHAF3, DERL2, MRPL22, MEAF6, GPN1, PTRHD1, ATP5MK, ATP5F1C, NDUFA12, TPRKB, STMN1, LSM5, SEC22B, MRPL32, HIKESHI, TCTN3, COQ10B, SERF2, YTHDF2, TXNL1, MRPS21, H3-3B, PRDX6, ZDHHC4, TIMM17A,
NDUFAF4, TMEM230, LAMTOR2, CBR4, RTRAF, DDOST, MAPK1IP1L, GOLGA7, SLC35A1, PDZD11, ILF2, ARLN, ATP5MF, CALM2, HDDC2, TMEM50A, TMEM14A, IMMP2L, HIGD2A, OCIAD2, VDAC2, COXFA4, RPL15, EIF1B, DSTN,
MRPL39, SSB, BRIX1, FUNDC1, UQCR10, CFAP36, PSME2, PSMB5, CAMTA1, PSMA2, NDUFC1, NUDT15, CUTA, NDUFB6, TZMP1, DYNLT1, VTA1, EIF3I, MTIF3, NEDD8, UBE2D3, ARL6IP5, HMGB1, IFT52, HSBP1,
SFT2D1, IQCK, HNRNPH2, SNW1, MLF1, BRK1, EEF1E1, MRPS6, ATP6V1D, LRIF1, NDUFA1, MRPL18, BABAM2, PSMA6, PSENEN, EIF3M, MED4, TMSB15A, CKS2, UBE2V1, CMC4, YWHAE, TAF12, SUMO2, NDUFB3,
STMP1, PRPF38A, SSBP1, FAM162A, PIN4, OSER1, LCMT1, ATRAID, C2orf76, NME5, RPN2, DPM1, ATP6V1F, C5orf15, SNRPN, PSMG2, SMYD3, UBE2V2, DNAJC19, CAPZA1, TMEM258, UBC, VCF2, PAPSS1, SELENOK,
SRP54, PSMD10, MICOS10, PPA2, HNRNPC, MRPL44, ANAPC13, CTSV, PFDN1, MGST2, MBIP, GPHRB, SPCS1, ABRACL, PRDX3, APOO, CKLF, ARF6, GABARAPL2, SNX6, DPH3, BDH2, VPS26A, CYSTM1, COMMD8,
RAB9A, CDC42, DYNLRB1, SKA2, TCEAL1, POMP, CMC1, LMAN2L, MRPL50, GLO1, RPP21, RBM18, BANF1, PDIA6, ATP6V0E1, HAUS1, TMA16, TMEM139, THAP1, GPBP1, ATP5IF1, TES, PAIP2, AP5M1, WTAP,
PEX3, HPF1, LMBRD1, DDX47, TGIF1, MORN2, ORC3, CXADR, PPIL4, COX7A2L, HNRNPDL, ING3, FKBPL, DRAM2, RPL34, RP11-500M8.7, NDUFB8, CXCL3, BEX4, SMIM26, TCAIM, MOB4, MRPS7, TFG, FAM229B,
VPS29, ASNSD1, RRAGB, MYL12B, ECHDC1, CD58, SMIM30, CHMP5, SUCLA2, SRP19, CGRRF1, MTFR1L, SEM1, MRPS18C, DNAJB1, BPGM, SRP14, BCL10, MPC1, PSMB1, RPS19, OSTC, MAGOHB, PAK1IP1, POGLUT1

Transcription factor: HMGN3 (high mobility group nucleosomal binding domain 3)
